GO term: meiotic spindle pole
Species: Rattus norvegicus
Database: Gene Ontology annotations
Description: Either of the ends of a meiotic spindle, a spindle that forms as part of meiosis, where spindle microtubules are organized; usually contains a microtubule organizing center and accessory molecules, spindle microtubules and astral microtubules.
Identifier: GO:0090619
Parent terms: is a spindle pole; part of meiotic spindle
Aspect: cellular component
Evidence codes: IEA electronic annotation; ISO sequence orthology

Genes annotated directly (2):
- Cntrl (centriolin): located in, IEA; ISO
- Kash5 (KASH domain containing 5): located in, ISO
